# ZIC5 (Zic family zinc finger 5)

Organism: Homo sapiens
Source: ChEA3 tissue library, heart
Content: genes co-expressed with the factor in samples of this tissue

Co-expressed genes (300):
SP8, HS3ST4, POU3F2, NOVA2, ONECUT2, SKOR2, SALL4, RAB39A, CNTNAP2, KCNK5, ZFHX3, STUM, HOXC12, ZIC3, NCAN, LGR5, DISP3, MSANTD3-TMEFF1, PTPRZ1, HNRNPA1, HAS2, PLLP, OTX2, FZD7, ADGRV1,
CPLX2, RIMBP3C, RPLP0, RP11-244E17.1, DRAXIN, PROKR1, LIN28A, PPAT, GAD1, CTSV, VRTN, PRTG, RP11-40A7.2, SYNDIG1L, SEMA3E, TGIF1, NKX1-2, NR0B1, TAF4B, FOXJ1, CECR2, ITPRIPL1, ZIC2, MAP3K9, FAR2P3,
PLPPR5, PSKH2, WNK3, FOXA3, NPM1, KIF5C, FOXI3, HHIPL2, MSH6, RPS6, LONRF1, CENPH, FAM169A, CLDN19, DUSP4, DNA2, NELL2, CORO2A, ZNF730, SINHCAF, GREB1L, FLVCR1, DSC2, AGO1, SOX11,
AUNIP, GCNT1, PREX1, H2AC7, NUP205, HAUS1, SERINC5, H3C4, MTF2, DCD, WDHD1, RP11-478C6.6, RP11-746P2.3, IGFBPL1, L1TD1, ZNF826P, HELLS, NDC1, TACR3, SET, FANCD2, PPM1H, DSG2, ORC1, PLCG2,
ACVR2B, PALS2, NAT10, HOXB1, PLCH1, RP11-520B13.8, COL25A1, CELSR3, BAG4, RAB17, DBF4, FGFR4, CCDC138, H1-2, LOC102724560, KCNH5, HSFY3P, PNPLA3, ZNF732, KCNK12, SNRPD1, P3H2, ADAMTS20, GRIN2B, CRYGN,
NUDT10, H2BC9, ZNF286A, TRIM71, PARD6B, GNAL, NLN, ZNF850, FZD3, USP27X, GULP1, VMA21, SELENOV, EPCAM, RPS18, GALNT12, CHST9, PCDH11X, GPR37, MIS18A, BCAT1, TMEM97, IMPDH2, NET1, LAMA1,
MYO19, PDCD11, TMPRSS2, WNT8A, CXADR, ZNF681, ABHD17B, SLC25A13, CENPV, EEF1A1, ZNF695, APOC1, ZNF649, TMEM135, TIGD4, HMGB3, SAMD3, CTD-2561J22.2, HMGCR, INSRR, DEPDC1B, ZNF525, NLGN4Y, CLCN5, PIMREG,
CDK5R1, INAVA, KEL, GPRIN2, TFAP2C, CHEK1, DSCC1, FAM89A, NLGN4X, SRPK1, USP44, ELOVL6, FBN3, RPL4, TCF20, EIF4B, RAB3C, POU3F3, HDGFP1, H1-3, MAP7, RNF138, RRP1B, AP1M2, TESMIN,
GMPS, RUMY4, HNRNPF, RP5-862P8.2, GRIK3, CENPU, SYT6, CDYL, CD24, E2F5, BCL11B, RPSA, NSUN7, NLE1, ZNF792, PCDH8, SELENOI, CNOT9, SRSF7, CDCA7, ZNF48, RUBCNL, SLC16A1, CLVS2, HAUS6,
PAPSS1, MARS2, SLC35F3, DYDC2, COL9A2, EOMES, KDF1, GNG4, TMEFF1, ST8SIA3, FZD5, RPL13A, NETO1, ZBBX, AC005307.3, RASSF10, EEF1G, CRKL, NUDT11, CA2, PTPN13, ZNF121, PFAS, FGFR1, SLC5A3,
FOXH1, MDN1, UTP18, C1GALT1, PNLIPRP2, TOP1MT, PAK1, JAKMIP2, CFAP95, SCML2, TTLL4, RAB19, FANCI, RP11-478C6.5, SPMIP5, NSMCE3, KLRG2, XRN2, RP11-255H23.2, CTD-2542C24.2, FAM86C2P, CDC25A, ESRP2, EIF4E1B, RCC2,
SRSF12, STRBP, TNFRSF11A, GDF3, RPL15, NKAIN1, STEAP1B, MCM10, LIX1, CFAP263, CAD, OCLN, PNLIP, CRABP1, RAD51, SYT14, AMER3, CAPN13, PSIP1, WDR43, MSH2, ZGRF1, CEP72, KLHDC7A, OVOL2
